GO term: chromatin-protein adaptor activity
Species: Candida parapsilosis CDC317
Database: Gene Ontology annotations
Description: An adaptor activity that brings together a protein and a region of the chromatin, such as a nucleosome, to establish or maintain the chromatin localization of the protein, or the complex to which it belongs.
Identifier: GO:0140463
Synonyms: chromatin adaptor; chromatin adaptor activity; chromatin receptor; chromatin-protein adaptor; protein-chromatin adaptor activity
Parent terms: is a protein-macromolecule adaptor activity
Child terms with annotated genes: histone reader activity (1)
Aspect: molecular function
Evidence codes: IEA electronic annotation

Genes annotated directly (3):
- HHT21 (Hht21p): enables, IEA
- HTA2 (histone H2A): enables, IEA
- HHT2 (histone): enables, IEA

Further genes annotated to more specific terms (1):
- BLM3 (Blm3p)
